Adrenal gland hypofunction
Homo sapiens, DisGeNET, curated associations

UMLS: C0001623
Class: Disease or Syndrome

Associated genes (4):
- NR5A1 (nuclear receptor subfamily 5 group A member 1): score 0.50; CTD; 1 papers
- CYP11A1 (cytochrome P450 family 11 subfamily A member 1): score 0.46; CTD; 1 papers
- SGPL1 (sphingosine-1-phosphate lyase 1): score 0.40; GENOMICS_ENGLAND; 1 papers
- ABCD1 (ATP binding cassette subfamily D member 1): score 0.31; GENOMICS_ENGLAND; 2 papers
